Organism: Rattus norvegicus
Source: Gene Ontology annotations
Aspect: cellular component
Evidence codes: IEA electronic annotation; ISO sequence orthology

Genes annotated directly (3):
- Tead1 (TEA domain transcription factor 1): part of, IEA; ISO
- Tead2 (TEA domain transcription factor 2): part of, ISO
- Yap1 (Yes1 associated transcriptional regulator): part of, IEA; ISO

GO term: TEAD-YAP complex
A transcription factor complex that is composed of the one DNA binding protein of the TEAD family and the transcriptional coactivator YAP.
Identifier: GO:0140552
Parent terms: is a RNA polymerase II transcription regulator complex
